Disease: Coronary Occlusion
Species: Homo sapiens
Database: Rat Genome Database disease ontology annotations
Description: Complete blockage of blood flow through one of the CORONARY ARTERIES, usually from CORONARY ATHEROSCLEROSIS.
Identifier: DOID:9002819
Synonyms: Coronary Occlusions
Parent terms: is a Coronary Disease
Evidence codes: IAGP association of genotype and phenotype; IEP expression pattern

Genes annotated directly (2):
- ALDH1A2 (aldehyde dehydrogenase 1 family member A2): disease progression, IAGP PMID:26315408
- HSPA1A (heat shock protein family A (Hsp70) member 1A): IEP PMID:21439970
